# endosome membrane tubulation

Organism: Mus musculus
Source: Gene Ontology annotations
Aspect: biological process
Evidence codes: IBA biological aspect of ancestor; IDA direct assay; IEA electronic annotation; ISO sequence orthology; ISS sequence or structural similarity

A membrane tubulation process occurring in an endosome membrane.

Genes annotated directly (5):
- Coro1c (coronin, actin binding protein 1C): involved in, ISS; IEA; ISO
- Micall2 (MICAL-like 2): involved in, IDA PMID:33976349
- Snx1 (sorting nexin 1): involved in, ISO
- Snx5 (sorting nexin 5): involved in, IEA; ISO
- Tmcc1 (transmembrane and coiled coil domains 1): involved in, ISS; IBA; IEA; ISO

Identifier: GO:0097750
Synonyms: endosomal membrane tubulation
Parent terms: is a endosome organization; is a membrane tubulation
